potassium ion-transporting ATPase complex
Homo sapiens, Gene Ontology annotations

Protein complex that carries out the reaction: ATP + H2O + K+(out) = ADP + phosphate + K+(in). It is a high affinity potassium uptake system. The E. coli complex consists of 4 proteins: KdpA is the potassium ion translocase, KdpB is the ATPase, and KdpC and KdpF seem to be involved in assembly and stabilization of the complex.

Identifier: GO:0031004
Synonyms: Kdp system complex
Parent terms: is a cation-transporting ATPase complex
Aspect: cellular component
Evidence codes: ISS sequence or structural similarity

Genes annotated directly (3):
- ABCC8 (ATP binding cassette subfamily C member 8): part of, ISS
- ABCC9 (ATP binding cassette subfamily C member 9): part of, ISS
- KCNJ8 (potassium inwardly rectifying channel subfamily J member 8): part of, ISS
